Relations of Homo sapiens NFATC3 in MSigDB transcription factor motif sets, through Pathway Commons

NFATC3 has its expression controlled by ARNT; EGR2; ELF2; FOXF2; FOXO4; GABPA; GABPB2; HSF1; HSF2; LEF1; MYC; NF1; RORA; TFAP2A; TFAP2C.